Organism: Drosophila melanogaster
Source: FlyEnrichr library GO Biological Process 2018
Set type: genes annotated to a Gene Ontology biological process

Genes (73):
- Gr22e (Gustatory receptor 22e)
- Gr59c (Gustatory receptor 59c)
- Gr98c (Gustatory receptor 98c)
- Gr39b (Gustatory receptor 39b)
- Gr22a (Gustatory receptor 22a)
- Gr94a (Gustatory receptor 94a)
- dpr1 (defective proboscis extension response 1)
- ppk19 (pickpocket 19)
- Ir100a (Ionotropic receptor 100a)
- Gr98a (Gustatory receptor 98a)
- Gr33a (Gustatory receptor 33a)
- Gr98b (Gustatory receptor 98b)
- Gr93d (Gustatory receptor 93d)
- Gr8a (Gustatory receptor 8a)
- Gr28b (Gustatory receptor 28b)
- Desi (Desiccate)
- Gr32a (Gustatory receptor 32a)
- Gr43a (Gustatory receptor 43a)
- Gr61a (Gustatory receptor 61a)
- Gr85a (Gustatory receptor 85a)
- Ir7a (Ionotropic receptor 7a)
- Gr36a (Gustatory receptor 36a)
- Gr21a (Gustatory receptor 21a)
- Gr10a (Gustatory receptor 10a)
- Gr36b (Gustatory receptor 36b)
- Mvl (Malvolio)
- pros (prospero)
- Gr64c (Gustatory receptor 64c)
- Gr64d (Gustatory receptor 64d)
- Gr39a (Gustatory receptor 39a)
- Gr22c (Gustatory receptor 22c)
- Gr93b (Gustatory receptor 93b)
- Gr66a (Gustatory receptor 66a)
- Gr59a (Gustatory receptor 59a)
- Gr93c (Gustatory receptor 93c)
- Gr9a (Gustatory receptor 9a)
- Gr59b (Gustatory receptor 59b)
- Gr5a (Gustatory receptor 5a)
- Gr57a (Gustatory receptor 57a)
- Gr10b (Gustatory receptor 10b)
- Gr23a (Gustatory receptor 23a)
- Gr64a (Gustatory receptor 64a)
- Gr89a (Gustatory receptor 89a)
- Gr92a (Gustatory receptor 92a)
- Gr59e (Gustatory receptor 59e)
- Galphao (G protein alpha subunit o)
- ppk11 (pickpocket 11)
- Gr59d (Gustatory receptor 59d)
- Sh (Shaker)
- Gr36c (Gustatory receptor 36c)
- Gr22b (Gustatory receptor 22b)
- Gr47b (Gustatory receptor 47b)
- Gr58a (Gustatory receptor 58a)
- Gr28a (Gustatory receptor 28a)
- Gr22f (Gustatory receptor 22f)
- Gr59f (Gustatory receptor 59f)
- Itpr (Inositol 1,4,5,-trisphosphate receptor)
- Gr77a (Gustatory receptor 77a)
- Ir11a (Ionotropic receptor 11a)
- Gr2a (Gustatory receptor 2a)
- Gr93a (Gustatory receptor 93a)
- Gr63a (Gustatory receptor 63a)
- Gr58c (Gustatory receptor 58c)
- Gr64e (Gustatory receptor 64e)
- Gr97a (Gustatory receptor 97a)
- Gr64f (Gustatory receptor 64f)
- Gr47a (Gustatory receptor 47a)
- Gr22d (Gustatory receptor 22d)
- Gr58b (Gustatory receptor 58b)
- Gr64b (Gustatory receptor 64b)
- Galphas (G protein alpha subunit s)
- Gr98d (Gustatory receptor 98d)
- Gr68a (Gustatory receptor 68a)

Gene set: sensory perception of taste (GO:0050909)
